GO term: L-idonate transmembrane transporter activity
Species: Escherichia coli K-12
Database: Gene Ontology annotations
Description: Enables the transfer of L-idonate from one side of a membrane to the other. L-idonate is an aldonic acid derived from L-idose, an aldohexose which is epimeric with D-glucose.
Identifier: GO:0015568
Parent terms: is a carbohydrate transmembrane transporter activity; is a aldonate transmembrane transporter activity
Aspect: molecular function
Evidence codes: IBA biological aspect of ancestor; IDA direct assay

Genes annotated directly (1):
- idnT (L-idonate/5-ketogluconate/gluconate transporter): enables, IDA PMID:9658018; IBA
